microRNA set: positive regulation of transcription by RNA polymerase II
Species: Homo sapiens
Database: miEAA, miRPathDB GO Biological process mature

microRNAs (157):
hsa-let-7a-3p, hsa-let-7a-5p, hsa-let-7b-3p, hsa-let-7c-3p, hsa-let-7c-5p, hsa-let-7f-1-3p, hsa-let-7f-2-3p, hsa-miR-100-5p, hsa-miR-101-3p, hsa-miR-103a-3p, hsa-miR-106a-5p, hsa-miR-106b-5p, hsa-miR-107, hsa-miR-10a-3p, hsa-miR-10b-5p, hsa-miR-1179, hsa-miR-1181, hsa-miR-1185-1-3p, hsa-miR-1185-2-3p, hsa-miR-1252-3p, hsa-miR-125a-5p, hsa-miR-125b-5p, hsa-miR-126-3p, hsa-miR-1277-5p, hsa-miR-128-1-5p,
hsa-miR-128-3p, hsa-miR-130a-3p, hsa-miR-1321, hsa-miR-133a-3p, hsa-miR-133b, hsa-miR-135a-5p, hsa-miR-135b-5p, hsa-miR-138-5p, hsa-miR-139-5p, hsa-miR-140-5p, hsa-miR-141-3p, hsa-miR-143-3p, hsa-miR-144-3p, hsa-miR-145-5p, hsa-miR-146a-5p, hsa-miR-148a-3p, hsa-miR-149-5p, hsa-miR-153-3p, hsa-miR-155-5p, hsa-miR-15a-5p, hsa-miR-15b-5p, hsa-miR-17-5p, hsa-miR-181a-5p, hsa-miR-181b-5p, hsa-miR-182-5p,
hsa-miR-184, hsa-miR-185-5p, hsa-miR-18a-5p, hsa-miR-190a-3p, hsa-miR-195-5p, hsa-miR-196b-5p, hsa-miR-198, hsa-miR-199a-3p, hsa-miR-199a-5p, hsa-miR-199b-5p, hsa-miR-19a-3p, hsa-miR-19b-3p, hsa-miR-200a-3p, hsa-miR-200a-5p, hsa-miR-200b-3p, hsa-miR-200b-5p, hsa-miR-200c-3p, hsa-miR-203a-3p, hsa-miR-204-5p, hsa-miR-205-5p, hsa-miR-206, hsa-miR-20a-5p, hsa-miR-20b-5p, hsa-miR-21-5p, hsa-miR-212-3p,
hsa-miR-218-5p, hsa-miR-219a-5p, hsa-miR-22-3p, hsa-miR-221-3p, hsa-miR-223-3p, hsa-miR-2277-5p, hsa-miR-23a-3p, hsa-miR-26a-5p, hsa-miR-27a-3p, hsa-miR-27b-3p, hsa-miR-296-5p, hsa-miR-29a-3p, hsa-miR-29b-3p, hsa-miR-29c-3p, hsa-miR-300, hsa-miR-302a-5p, hsa-miR-302b-5p, hsa-miR-302d-5p, hsa-miR-30a-5p, hsa-miR-30b-5p, hsa-miR-30c-5p, hsa-miR-30d-5p, hsa-miR-31-5p, hsa-miR-3153, hsa-miR-3177-3p,
hsa-miR-326, hsa-miR-328-5p, hsa-miR-339-3p, hsa-miR-33a-5p, hsa-miR-34a-3p, hsa-miR-34a-5p, hsa-miR-34b-5p, hsa-miR-34c-5p, hsa-miR-378a-3p, hsa-miR-378b, hsa-miR-378c, hsa-miR-381-3p, hsa-miR-410-3p, hsa-miR-422a, hsa-miR-423-5p, hsa-miR-424-5p, hsa-miR-4278, hsa-miR-429, hsa-miR-4467, hsa-miR-449a, hsa-miR-451a, hsa-miR-452-5p, hsa-miR-4720-3p, hsa-miR-4756-5p, hsa-miR-490-5p,
hsa-miR-494-3p, hsa-miR-495-3p, hsa-miR-497-5p, hsa-miR-5011-5p, hsa-miR-503-5p, hsa-miR-505-3p, hsa-miR-524-5p, hsa-miR-543, hsa-miR-574-3p, hsa-miR-6083, hsa-miR-624-3p, hsa-miR-625-5p, hsa-miR-646, hsa-miR-663a, hsa-miR-6733-5p, hsa-miR-6739-5p, hsa-miR-675-5p, hsa-miR-6789-5p, hsa-miR-6820-5p, hsa-miR-6838-5p, hsa-miR-6885-5p, hsa-miR-8485, hsa-miR-9-3p, hsa-miR-9-5p, hsa-miR-92a-1-5p,
hsa-miR-92a-2-5p, hsa-miR-92a-3p, hsa-miR-93-5p, hsa-miR-95-5p, hsa-miR-98-3p, hsa-miR-98-5p, hsa-miR-99a-5p
